microRNA set: cellular response to dsRNA
Species: Mus musculus
Database: miEAA, miRPathDB GO Biological process mature

microRNAs (3):
- mmu-miR-1a-3p
- mmu-miR-206-3p
- mmu-miR-222-3p
